# normal growth on caffeine

Organism: Schizosaccharomyces pombe
Source: PomBase single-locus phenotype annotations

A phenotype in which vegetative cell population growth is normal (i.e. indistinguishable from wild type) in a medium containing caffeine.

Genes whose perturbation gives this phenotype (32):
- pmk1 (MAP kinase Pmk1): pmk1delta (deletion, cell growth assay) PMID:8943330
- iml1 (GATOR1-SEACIT GTPase activating complex subunit Iml1): iml1delta (deletion, cell growth assay) PMID:29199950
- tra1 (SAGA complex, phosphatidylinositol pseudokinase subunit Tra1): tra1-Sctra1 (fusion_or_chimera, Not assayed or wild type, cell growth assay) PMID:31748520
- lam3 (Ragulator complex subunit Lam3): lam3delta (deletion, cell growth assay) PMID:29199950
- ncRNA.1343 (ncRNA): ncRNA-1343-Bdelta (other, Not assayed or wild type, cell growth assay) PMID:25428589; ncRNA-1343-Adelta (other, Not assayed or wild type, cell growth assay) PMID:25428589; ncRNA-1343delta (deletion, cell growth assay) PMID:25428589
- npr3 (Npr2/3 complex subunit Npr3): npr3delta (deletion, cell growth assay) PMID:29199950
- npr2 (Npr2/3 complex subunit Npr2): npr2delta (deletion, cell growth assay) PMID:29199950
- gtr2 (RagC/D GTPase Gtr2): gtr2delta (deletion, cell growth assay) PMID:29199950
- lam1 (Ragulator-Rag complex subunit Lam1): lam1delta (deletion, cell growth assay) PMID:29199950
- lam2 (guanyl-nucleotide exchange factor Lam2): lam2delta (deletion, cell growth assay) PMID:29199950
- SPOM_SPBC17G9.12C (hydrolase): SPBC17G9.12cdelta (deletion, cell growth assay) PMID:32908306
- rnc1 (RNA-binding protein Rnc1): rnc1delta (deletion, cell growth assay) PMID:31911490
- SPOM_SPNCRNA.394 (ncRNA): SPNCRNA.394delta (deletion, cell growth assay) PMID:32908306
- gtr1 (Gtr1/RagA G protein Gtr1): gtr1delta (deletion, cell growth assay) PMID:29199950; gtr1-Q61L (amino_acid_mutation, Not assayed or wild type, cell growth assay) PMID:29199950
- sep1 (DNA-binding forkhead transcription factor Sep1): sep1-1 (unknown, Not assayed or wild type, cell growth assay) PMID:8505375
- spo12 (Spo12 family nuclear protein): spo12delta (deletion, cell growth assay) PMID:11085271
- lsk1 (P-TEFb-associated cyclin-dependent protein kinase Lsk1): lsk1delta (deletion, cell growth assay) PMID:20605454
- int6 (translation initiation factor): int6delta (deletion, cell growth assay) PMID:11071923
- grt1 (transcription factor Grt1): grt1delta (deletion, cell growth assay) PMID:11058086
- lam4 (Ragulator-Rag complex subunit Lam4): lam4delta (deletion, cell growth assay) PMID:29199950
- chk1 (protein kinase Chk1): chk1+ (wild_type, Overexpression, cell growth assay) PMID:10036242
- cds1 (replication checkpoint kinase cds1): cds1+ (wild_type, Overexpression, cell growth assay) PMID:10036242
- txl1 (thioredoxin-1-like protein Txl1): txl1delta (deletion, cell growth assay) PMID:21091378
- SPOM_SPNCRNA.393 (ncRNA): SPNCRNA.393delta (deletion, cell growth assay) PMID:32908306
- bfr1 (plasma membrane brefeldin A efflux transporter Bfr1): bfr1delta (deletion, cell growth assay) PMID:19672306
- eno101 (enolase): eno101delta (deletion, cell growth assay) PMID:32908306
- cid1 (terminal uridylyltransferase Cid1): cid1delta (deletion, cell growth assay) PMID:10757807
- txc1 (poteasome interacting protein Txc1): txc1delta (deletion, cell growth assay) PMID:21091378
- caf5 (plasma membrane spermine family transmembrane transporter Caf5): caf5delta (deletion, cell growth assay) PMID:19672306
- crm1 (karyopherin/importin beta family nuclear export signal receptor Crm1): crm1-K1 (amino_acid_mutation, Not assayed or wild type, cell growth assay) PMID:11318103; crm1-F1 (amino_acid_mutation, Not assayed or wild type, cell growth assay) PMID:11318103; crm1-N1 (amino_acid_mutation, Not assayed or wild type, cell growth assay) PMID:11318103
- pzh1 (serine/threonine protein phosphatase Pzh1): pzh1delta (deletion, cell growth assay) PMID:9428701
- ish1 (nuclear envelope Ish domain protein Ish1): ish1delta (deletion, cell growth assay) PMID:11751918

Identifier: FYPO:0001522
Synonyms: normal cell population growth in presence of caffeine; normal cell population growth on caffeine; normal vegetative cell population growth on caffeine
Parent terms: is a normal vegetative cell population growth
